Organism: Danio rerio
Source: FishEnrichr library Phenotype GeneRIF Predicted zscore
Set type: genes predicted for the term from their co-expression with genes already linked to it

Genes (60):
ahi1, aldh1a2, amh, arl6, aspm, casp2, cc2d2a, cdc25b, cdc6, cdk2, cdkl1, cdt1, cep72, cetn4, cfap298, cfap53, cftr, cnot8, cpap, cyp11a1.2, cyp11c1, cyp17a1, daw1, desi2, dmrt1,
dnaaf11, dnaaf4, drc4, dzip1l, elavl2, esco2, fdx1b, foxj1a, foxn1, gsdf, ift56, irag2, kif17, mespaa, musk, ncapd2, nphs1, nptx2a, nusap1, odad3, pgr, piwil1, pou5f3, prok2, racgap1,
ruvbl2, slc2a10, smad5, sox19b, stk36, sycp1, tbp, tmem67, ttll3, uhrf1

Gene set: spermatogonium
